Organism: Homo sapiens
Source: CellMarker 2.0
Tissue: Lung
Condition: Non-small Cell Lung Cancer

Marker genes (1):
- CHI3L2 (chitinase 3 like 2): experiment (PMID 34017124)

Cell type: Eomesodermin homolog(EOMES)+ regulatory T cell type 1, Lung, Non-small Cell Lung Cancer
Papers: Clonally expanded EOMES + Tr1-like cells in primary and metastatic tumors are associated with disease progression. Nature immunology 2021 (PMID 34017124)
